glutamate-cysteine ligase catalytic subunit binding
Mus musculus, Gene Ontology annotations

Binding to the catalytic subunit of glutamate-cysteine ligase.

Identifier: GO:0035226
Parent terms: is a enzyme binding
Aspect: molecular function
Evidence codes: IBA biological aspect of ancestor; IDA direct assay; IEA electronic annotation; ISO sequence orthology; ISS sequence or structural similarity

Genes annotated directly (1):
- Gclm (glutamate-cysteine ligase, modifier subunit): enables, IDA PMID:12384496; IEA; ISS; IBA; 1 more
